GO term: negative regulation of mRNA catabolic process
Species: Rattus norvegicus
Database: Gene Ontology annotations
Description: Any process that stops, prevents or reduces the frequency, rate or extent of mRNA catabolic process.
Identifier: GO:1902373
Synonyms: down regulation of mRNA breakdown; down regulation of mRNA catabolic process; down regulation of mRNA catabolism; down regulation of mRNA degradation; down-regulation of mRNA breakdown; down-regulation of mRNA catabolic process
Parent terms: is a positive regulation of gene expression; is a regulation of mRNA catabolic process; is a negative regulation of RNA catabolic process; is a negative regulation of mRNA metabolic process
Regulates: negatively regulates mRNA catabolic process
Child terms with annotated genes: mRNA stabilization (73); negative regulation of deadenylation-dependent decapping of nuclear-transcribed mRNA (1); negative regulation of nuclear-transcribed mRNA catabolic process, deadenylation-dependent decay (12); negative regulation of mitochondrial mRNA catabolic process (2); negative regulation of nuclear-transcribed mRNA catabolic process, nonsense-mediated decay (9)
Aspect: biological process
Evidence codes: IEA electronic annotation; ISO sequence orthology

Genes annotated directly (3):
- Fxr1 (FMR1 autosomal homolog 1): involved in, ISO
- Pkp1 (plakophilin 1): involved in, IEA; ISO
- Pkp3 (plakophilin 3): involved in, ISO

Further genes annotated to more specific terms (83):
- Axin2 (axin 2)
- Tent4a (terminal nucleotidyltransferase 4A)
- Cfap161 (cilia and flagella associated protein 161)
- Ybx2 (Y box binding protein 2)
- Prrc2a (proline-rich coiled-coil 2A)
- Paip1 (poly(A) binding protein interacting protein 1)
- Tent5a (terminal nucleotidyltransferase 5A)
- Cirbp (cold inducible RNA binding protein)
- Boll (boule RNA binding protein)
- Fus (Fus RNA binding protein)
- Cryz (crystallin zeta)
- Hnrnpd (heterogeneous nuclear ribonucleoprotein D)
- Ikbke (inhibitor of nuclear factor kappa B kinase subunit epsilon)
- Pabpc1 (poly(A) binding protein, cytoplasmic 1)
- Larp1bl (La ribonucleoprotein 1B like)
- Hnrnpab (heterogeneous nuclear ribonucleoprotein A/B)
- Rbm47 (RNA binding motif protein 47)
- Larp1 (La ribonucleoprotein 1, translational regulator)
- Slirp (SRA stem-loop interacting RNA binding protein)
- L1td1 (LINE-1 type transposase domain containing 1)
- Fbll1 (fibrillarin like rRNA 2'-O-methyltransferase 1)
- Lrpprc (leucine-rich pentatricopeptide repeat containing)
- Tent4b (terminal nucleotidyltransferase 4B)
- Rbm24 (RNA binding motif protein 24)
- Mapkapk2 (MAPK activated protein kinase 2)
- Dicer1 (dicer 1 ribonuclease III)
- Fam76b (family with sequence similarity 76, member B)
- Ybx1 (Y box binding protein 1)
- Hnrnpu (heterogeneous nuclear ribonucleoprotein U)
- Thrap3 (thyroid hormone receptor associated protein 3)
- Tirap (TIR domain containing adaptor protein)
- Myd88 (MYD88, innate immune signal transduction adaptor)
- Adarb2 (adenosine deaminase RNA specific B2)
- Nrde2 (NRDE-2, necessary for RNA interference, domain containing)
- Angel2 (angel homolog 2)
- Dhx9 (DExH-box helicase 9)
- Syncrip (synaptotagmin binding, cytoplasmic RNA interacting protein)
- A1cf (APOBEC1 complementation factor)
- Dazl (deleted in azoospermia-like)
- Hnrnpa0 (heterogeneous nuclear ribonucleoprotein A0)
- Traf2 (Tnf receptor-associated factor 2)
- Zfp36 (zinc finger protein 36)
- Igf2bp3 (insulin-like growth factor 2 mRNA binding protein 3)
- Ptbp1 (polypyrimidine tract binding protein 1)
- Zar1 (zygote arrest 1)
- Rbm38 (RNA binding motif protein 38)
- Traf5 (TNF receptor-associated factor 5)
- Taf15 (TATA-box binding protein associated factor 15)
- Apobec1 (apolipoprotein B mRNA editing enzyme catalytic subunit 1)
- Elavl4 (ELAV like RNA binding protein 4)
- Upf3a (UPF3A, regulator of nonsense mediated mRNA decay)
- Elavl1 (ELAV like RNA binding protein 1)
- Mettl14 (methyltransferase 14, N6-adenosine-methyltransferase non-catalytic subunit)
- Nbas (NBAS subunit of NRZ tethering complex)
- Tent5b (terminal nucleotidyltransferase 5B)
- Vip (vasoactive intestinal peptide)
- E2f1 (E2F transcription factor 1)
- Srsf1 (serine and arginine rich splicing factor 1)
- Hnrnpc (heterogeneous nuclear ribonucleoprotein C)
- Igf2bp1 (insulin-like growth factor 2 mRNA binding protein 1)
- Dhx34 (DExH-box helicase 34)
- Rbm10 (RNA binding motif protein 10)
- Zc3h14 (zinc finger CCCH type containing 14)
- Tent5c (terminal nucleotidyltransferase 5C)
- Tob1 (transducer of ErbB-2.1)
- Tardbp (TAR DNA binding protein)
- Nicol1 (NELL2 interacting cell ontogeny regulator 1)
- Meioc (meiosis specific with coiled-coil domain)
- Slc11a1 (solute carrier family 11 member 1)
- Dnd1 (DND microRNA-mediated repression inhibitor 1)
- Qki (QKI, KH domain containing RNA binding)
- Vegfa (vascular endothelial growth factor A)
- Mtor (mechanistic target of rapamycin kinase)
- Tent5d (terminal nucleotidyltransferase 5D)
- Rbm46 (RNA binding motif protein 46)
- Secisbp2 (SECIS binding protein 2)
- Gdnf (glial cell derived neurotrophic factor)
- Prrc2b (proline-rich coiled-coil 2B)
- Csde1 (cold shock domain containing E1)
- Traf3ip2 (Traf3 interacting protein 2)
- Eif4enif1 (eukaryotic translation initiation factor 4E nuclear import factor 1)
- Noct (nocturnin)
- Igf2bp2 (insulin-like growth factor 2 mRNA binding protein 2)
